Organism: Homo sapiens
Source: DisGeNET, curated associations
Class: Disease or Syndrome

Associated genes (105):
- CTNNB1 (catenin beta 1): score 0.50; CTD; 1 papers
- ABCB4 (ATP binding cassette subfamily B member 4): score 0.45; CTD; 2 papers
- TMEM67 (transmembrane protein 67): score 0.44; CTD; 1 papers
- GLIS3 (GLIS family zinc finger 3): score 0.42; GENOMICS_ENGLAND; 1 papers
- ALB (albumin): score 0.40; CTD; 2 papers
- COL1A1 (collagen type I alpha 1 chain): score 0.40; CTD; 4 papers
- CCN2 (cellular communication network factor 2): score 0.40; CTD; 3 papers
- HGF (hepatocyte growth factor): score 0.40; CTD; 1 papers
- IL6 (interleukin 6): score 0.40; CTD; 1 papers
- LGALS3BP (galectin 3 binding protein): score 0.40; CTD; 1 papers
- SMAD3 (SMAD family member 3): score 0.40; CTD; 1 papers
- MMP2 (matrix metallopeptidase 2): score 0.40; CTD; 2 papers
- NFE2L2 (NFE2 like bZIP transcription factor 2): score 0.40; CTD; 1 papers
- SERPINA1 (serpin family A member 1): score 0.40; CTD; 3 papers
- SPP1 (secreted phosphoprotein 1): score 0.40; CTD; 1 papers
- TGFB1 (transforming growth factor beta 1): score 0.40; CTD; 1 papers
- ANKS6 (ankyrin repeat and sterile alpha motif domain containing 6): score 0.40; CTD; 1 papers
- VEGFA (vascular endothelial growth factor A): score 0.39; CTD; 1 papers
- IFNA1 (interferon alpha 1): score 0.38; CTD; 1 papers
- PTEN (phosphatase and tensin homolog): score 0.38; CTD; 1 papers
- AGT (angiotensinogen): score 0.37; CTD; 1 papers
- SERPINH1 (serpin family H member 1): score 0.36; CTD; 1 papers
- KRT18 (keratin 18): score 0.36; CTD; 1 papers
- REN (renin): score 0.36; CTD; 1 papers
- CCL2 (C-C motif chemokine ligand 2): score 0.36; CTD; 1 papers
- F2 (coagulation factor II, thrombin): score 0.35; CTD; 1 papers
- TGFBR1 (transforming growth factor beta receptor 1): score 0.35; CTD; 1 papers
- COL1A2 (collagen type I alpha 2 chain): score 0.34; CTD; 1 papers
- DHCR7 (7-dehydrocholesterol reductase): score 0.34; CTD; 1 papers
- LOX (lysyl oxidase): score 0.34; CTD; 1 papers
- VIM (vimentin): score 0.34; CTD; 2 papers
- CNR2 (cannabinoid receptor 2): score 0.33; CTD; 1 papers
- SPARC (secreted protein acidic and cysteine rich): score 0.33; CTD; 1 papers
- STAT1 (signal transducer and activator of transcription 1): score 0.33; CTD; 1 papers
- BAMBI (BMP and activin membrane bound inhibitor): score 0.33; CTD; 1 papers
- ACTA2 (actin alpha 2, smooth muscle): score 0.32; CTD; 3 papers
- AHR (aryl hydrocarbon receptor): score 0.32; CTD; 1 papers
- ARRB1 (arrestin beta 1): score 0.32; CTD; 1 papers
- CNR1 (cannabinoid receptor 1): score 0.32; CTD; 2 papers
- DNASE2 (deoxyribonuclease 2, lysosomal): score 0.32; GENOMICS_ENGLAND; 1 papers
- F2R (coagulation factor II thrombin receptor): score 0.32; CTD; 1 papers
- F3 (coagulation factor III, tissue factor): score 0.32; CTD; 1 papers
- FGF2 (fibroblast growth factor 2): score 0.32; CTD; 1 papers
- FGF7 (fibroblast growth factor 7): score 0.32; CTD; 1 papers
- LOXL1 (lysyl oxidase like 1): score 0.32; CTD; 1 papers
- LUM (lumican): score 0.32; CTD; 1 papers
- PCOLCE (procollagen C-endopeptidase enhancer): score 0.32; CTD; 1 papers
- PLAU (plasminogen activator, urokinase): score 0.32; CTD; 2 papers
- VTN (vitronectin): score 0.32; CTD; 1 papers
- CP (ceruloplasmin): score 0.31; CTD; 2 papers
- GC (GC vitamin D binding protein): score 0.31; CTD; 1 papers
- HDAC2 (histone deacetylase 2): score 0.31; CTD; 1 papers
- LGALS1 (galectin 1): score 0.31; CTD; 1 papers
- PLOD2 (procollagen-lysine,2-oxoglutarate 5-dioxygenase 2): score 0.31; CTD; 1 papers
- THBS1 (thrombospondin 1): score 0.31; CTD; 1 papers
- TAGLN2 (transgelin 2): score 0.31; CTD; 1 papers
- CYP2R1 (cytochrome P450 family 2 subfamily R member 1): score 0.31; CTD; 1 papers
- MIR30C2 (microRNA 30c-2): score 0.31; CTD; 1 papers
- MIR942 (microRNA 942): score 0.31; CTD; 1 papers
- A2M (alpha-2-macroglobulin): score 0.30; CTD; 1 papers
- ADRA1A (adrenoceptor alpha 1A): score 0.30; CTD; 1 papers
- ALAD (aminolevulinate dehydratase): score 0.30; CTD; 1 papers
- ARNT (aryl hydrocarbon receptor nuclear translocator): score 0.30; CTD; 1 papers
- ATP7B (ATPase copper transporting beta): score 0.30; CTD; 1 papers
- SERPING1 (serpin family G member 1): score 0.30; CTD; 1 papers
- C1QB (complement C1q B chain): score 0.30; CTD; 1 papers
- SERPINA6 (serpin family A member 6): score 0.30; CTD; 1 papers
- CD9 (CD9 molecule): score 0.30; CTD; 1 papers
- CD14 (CD14 molecule): score 0.30; CTD; 1 papers
- CHRM3 (cholinergic receptor muscarinic 3): score 0.30; CTD; 1 papers
- COL3A1 (collagen type III alpha 1 chain): score 0.30; CTD; 5 papers
- COL5A2 (collagen type V alpha 2 chain): score 0.30; CTD; 1 papers
- CYBA (cytochrome b-245 alpha chain): score 0.30; CTD; 1 papers
- CYP1A2 (cytochrome P450 family 1 subfamily A member 2): score 0.30; CTD; 1 papers
- CYP27A1 (cytochrome P450 family 27 subfamily A member 1): score 0.30; CTD; 1 papers
- F5 (coagulation factor V): score 0.30; CTD; 1 papers
- FBN1 (fibrillin 1): score 0.30; CTD; 1 papers
- FGFR2 (fibroblast growth factor receptor 2): score 0.30; CTD; 1 papers
- FLT1 (fms related receptor tyrosine kinase 1): score 0.30; CTD; 1 papers
- HSD11B2 (hydroxysteroid 11-beta dehydrogenase 2): score 0.30; CTD; 1 papers
- IGFBP1 (insulin like growth factor binding protein 1): score 0.30; CTD; 1 papers
- IGFBP2 (insulin like growth factor binding protein 2): score 0.30; CTD; 1 papers
- JUND (JunD proto-oncogene, AP-1 transcription factor subunit): score 0.30; CTD; 1 papers
- KRT8 (keratin 8): score 0.30; CTD; 1 papers
- LAMC2 (laminin subunit gamma 2): score 0.30; CTD; 1 papers
- NPC1 (NPC intracellular cholesterol transporter 1): score 0.30; CTD; 1 papers
- NPPA (natriuretic peptide A): score 0.30; CTD; 1 papers
- TNFRSF1B (TNF receptor superfamily member 1B): score 0.30; CTD; 1 papers
- RGN (regucalcin): score 0.30; CTD; 1 papers
- SLC22A8 (solute carrier family 22 member 8): score 0.30; CTD; 1 papers
- SLC17A2 (solute carrier family 17 member 2): score 0.30; CTD; 1 papers
- PEMT (phosphatidylethanolamine N-methyltransferase): score 0.30; CTD; 1 papers
- SLC13A4 (solute carrier family 13 member 4): score 0.30; CTD; 1 papers
- TRPM7 (transient receptor potential cation channel subfamily M member 7): score 0.30; CTD; 1 papers
- SLC30A10 (solute carrier family 30 member 10): score 0.30; CTD; 1 papers
- UNC93B1 (unc-93B1 regulator of TLR signaling): score 0.30; CTD; 1 papers
- COMMD1 (copper metabolism domain containing 1): score 0.30; CTD; 1 papers
- MIR215 (microRNA 215): score 0.30; CTD; 1 papers
- MIR29C (microRNA 29c): score 0.30; CTD; 1 papers
- MIR30B (microRNA 30b): score 0.30; CTD; 1 papers
- MIR302C (microRNA 302c): score 0.30; CTD; 1 papers
- MIR376C (microRNA 376c): score 0.30; CTD; 1 papers
- MIR503 (microRNA 503): score 0.30; CTD; 1 papers
- MIR885 (microRNA 885): score 0.30; CTD; 1 papers
- MIR764 (microRNA 764): score 0.30; CTD; 1 papers

Disease: Fibrosis, Liver
UMLS: C0239946
